PD227929
Homo sapiens, Probes & Drugs

Targets (16):
- MAPT (microtubule associated protein tau): biochemical pActivity 4.45
- KDM4E (lysine demethylase 4E): biochemical pActivity 5.15
- FBXO3 (F-box protein 3): biochemical pActivity 5.65
- HPGD (15-hydroxyprostaglandin dehydrogenase): biochemical pActivity 5.55
- HSD17B10 (hydroxysteroid 17-beta dehydrogenase 10): biochemical pActivity 4.95
- ALDH1A1 (aldehyde dehydrogenase 1 family member A1): biochemical pActivity 5.85
- APOBEC3G (apolipoprotein B mRNA editing enzyme catalytic subunit 3G): biochemical pActivity 4.77
- ALOX12 (arachidonate 12-lipoxygenase, 12S type): biochemical pActivity 5.35
- RORC (RAR related orphan receptor C): biochemical pActivity 4.65
- FFP: biochemical pActivity 5.55
- PKM (pyruvate kinase M1/2): biochemical pActivity 4.5
- MPI (mannose phosphate isomerase): biochemical pActivity 4.37
- M18AAP: biochemical pActivity 5.19
- ALOX15 (arachidonate 15-lipoxygenase): biochemical pActivity 7.3
- AMPC: biochemical pActivity 4.3
- ALDOA (aldolase, fructose-bisphosphate A): biochemical pActivity 4.1
